GO0043295 glutathione binding
Rattus norvegicus, miEAA, miRWalk GO mature

microRNAs (2):
rno-miR-292-5p, rno-miR-290
